# negative regulation of 1-phosphatidyl-1D-myo-inositol 4,5-bisphosphate biosynthetic process

Organism: Aspergillus nidulans FGSC A4
Source: Gene Ontology annotations
Aspect: biological process
Evidence codes: IEA electronic annotation

Any process that stops, prevents or reduces the frequency, rate or extent of 1-phosphatidyl-1D-myo-inositol 4,5-bisphosphate biosynthetic process.

Genes annotated directly (1):
- ANIA_04406 (putative integral ER membrane protein Scs2): involved in, IEA

Identifier: GO:1902647
Synonyms: down regulation of 1-phosphatidyl-1D-myo-inositol 4,5-bisphosphate anabolism; down regulation of 1-phosphatidyl-1D-myo-inositol 4,5-bisphosphate biosynthesis; down regulation of 1-phosphatidyl-1D-myo-inositol 4,5-bisphosphate biosynthetic process; down regulation of 1-phosphatidyl-1D-myo-inositol 4,5-bisphosphate formation; down regulation of 1-phosphatidyl-1D-myo-inositol 4,5-bisphosphate synthesis; down-regulation of 1-phosphatidyl-1D-myo-inositol 4,5-bisphosphate anabolism
Parent terms: is a negative regulation of phospholipid biosynthetic process; is a regulation of 1-phosphatidyl-1D-myo-inositol 4,5-bisphosphate biosynthetic process
Regulates: negatively regulates 1-phosphatidyl-1D-myo-inositol 4,5-bisphosphate biosynthetic process
